Organism: Homo sapiens
Source: Harmonizome dataset TargetScan Predicted Conserved microRNA Targets
Set type: microRNA
Association: target gene-microRNA associations predicted using conserved miRNA seed sequences
Measurement: association by computational motif search

Genes (56):
- THAP2 (THAP domain containing 2)
- ZNF197 (zinc finger protein 197)
- HS3ST3B1 (heparan sulfate-glucosamine 3-sulfotransferase 3B1)
- HS3ST2 (heparan sulfate-glucosamine 3-sulfotransferase 2)
- KBTBD8 (kelch repeat and BTB domain containing 8)
- ST6GALNAC4 (ST6 N-acetylgalactosaminide alpha-2,6-sialyltransferase 4)
- TTC39A (tetratricopeptide repeat domain 39A)
- AP1AR (adaptor related protein complex 1 associated regulatory protein)
- NOX4 (NADPH oxidase 4)
- CTDSPL (CTD small phosphatase like)
- HES7 (hes family bHLH transcription factor 7)
- FGFR3 (fibroblast growth factor receptor 3)
- EPDR1 (ependymin related 1)
- RAVER2 (ribonucleoprotein, PTB binding 2)
- ADCY1 (adenylate cyclase 1)
- SMARCA5 (SNF2 related chromatin remodeling ATPase 5)
- ZZEF1 (zinc finger ZZ-type and EF-hand domain containing 1)
- AGO2 (argonaute RISC catalytic component 2)
- MTOR (mechanistic target of rapamycin kinase)
- FZD8 (frizzled class receptor 8)
- RRAGD (Ras related GTP binding D)
- SLC44A1 (solute carrier family 44 member 1)
- HOXA1 (homeobox A1)
- DENND2B (DENN domain containing 2B)
- PPP1CB (protein phosphatase 1 catalytic subunit beta)
- FZD5 (frizzled class receptor 5)
- NIPBL (NIPBL cohesin loading factor)
- PPFIA3 (PPFI scaffold protein A3)
- TRIB2 (tribbles pseudokinase 2)
- GRHL1 (grainyhead like transcription factor 1)
- CEP85 (centrosomal protein 85)
- CLDN11 (claudin 11)
- TRIB1 (tribbles pseudokinase 1)
- BMPR2 (bone morphogenetic protein receptor type 2)
- TMEM135 (transmembrane protein 135)
- LRRC8B (leucine rich repeat containing 8 VRAC subunit B)
- SMARCA4 (SWI/SNF related BAF chromatin remodeling complex subunit ATPase 4)
- IGF1R (insulin like growth factor 1 receptor)
- DESI2 (desumoylating isopeptidase 2)
- INSM1 (INSM transcriptional repressor 1)
- ZNRF2 (zinc and ring finger 2)
- PPP3CA (protein phosphatase 3 catalytic subunit alpha)
- KDM6B (lysine demethylase 6B)
- BAZ2A (bromodomain adjacent to zinc finger domain 2A)
- CAMTA1 (calmodulin binding transcription activator 1)
- NXF1 (nuclear RNA export factor 1)
- SMARCD1 (SWI/SNF related BAF chromatin remodeling complex subunit D1)
- TAOK1 (TAO kinase 1)
- SETD1B (SET domain containing 1B, histone lysine methyltransferase)
- PI15 (peptidase inhibitor 15)
- MTMR3 (myotubularin related protein 3)
- MBNL1 (muscleblind like splicing regulator 1)
- ZBTB7A (zinc finger and BTB domain containing 7A)
- RMND5A (required for meiotic nuclear division 5 homolog A)
- ICMT (isoprenylcysteine carboxyl methyltransferase)
- CYP26B1 (cytochrome P450 family 26 subfamily B member 1)

Gene set: hsa-miR-99b
Link: http://www.targetscan.org/cgi-bin/targetscan/vert_70/targetscan.cgi?mirg=hsa-miR-99b
